Disease: Alobar holoprosencephaly
Species: Homo sapiens
Database: Orphanet rare diseases and associated genes
Description: A severe form of holoprosencephaly characterized by a single brain ventricle and no interhemispheric fissure. Severe craniofacial features may manifest as cyclopia, ethmocephaly or cebocephaly.
Identifier: ORPHA:93925
Parent terms: is a Holoprosencephaly

Associated genes (17):
- CDON (cell adhesion associated, oncogene regulated): disease-causing germline mutation(s)
- CRIPTO (cripto, EGF-CFC family member): disease-causing germline mutation(s)
- DISP1 (dispatched RND transporter family member 1): disease-causing germline mutation(s)
- DLL1 (delta like canonical Notch ligand 1): disease-causing germline mutation(s)
- FGF8 (fibroblast growth factor 8): disease-causing germline mutation(s)
- FOXH1 (forkhead box H1): disease-causing germline mutation(s)
- GAS1 (growth arrest specific 1): disease-causing germline mutation(s)
- GLI2 (GLI family zinc finger 2): disease-causing germline mutation(s)
- NODAL (nodal growth differentiation factor): disease-causing germline mutation(s)
- PLCH1 (phospholipase C eta 1): disease-causing germline mutation(s), PMID:33820834
- PTCH1 (patched 1): disease-causing germline mutation(s)
- SHH (sonic hedgehog signaling molecule): disease-causing germline mutation(s)
- SIX3 (SIX homeobox 3): disease-causing germline mutation(s)
- STAG2 (STAG2 cohesin complex component): disease-causing germline mutation(s) (loss of function), PMID:31334757
- STIL (STIL centriolar assembly protein): disease-causing germline mutation(s), PMID:29785796
- TGIF1 (TGFB induced factor homeobox 1): disease-causing germline mutation(s)
- ZIC2 (Zic family zinc finger 2): disease-causing germline mutation(s)
